m-cresol
Homo sapiens, DSigDB

Evidence: PubChem bioassay activity

Targets (1):
- NFE2L2 (NFE2 like bZIP transcription factor 2): Potency 354.813 uM
